presynaptic cytosol (GO:0099523)
Mus musculus, miEAA, GO Annotations indirect mature

microRNAs (108):
- mmu-miR-741-3p
- mmu-miR-3086-3p
- mmu-miR-5113
- mmu-miR-511-3p
- mmu-miR-674-5p
- mmu-miR-5134-5p
- mmu-miR-1958
- mmu-miR-7a-2-3p
- mmu-miR-1199-5p
- mmu-miR-34b-5p
- mmu-miR-5135
- mmu-miR-466a-5p
- mmu-miR-1198-5p
- mmu-miR-466i-3p
- mmu-miR-1b-5p
- mmu-miR-145a-5p
- mmu-miR-758-3p
- mmu-miR-466i-5p
- mmu-miR-410-3p
- mmu-miR-24-3p
- mmu-miR-692
- mmu-miR-467f
- mmu-miR-149-5p
- mmu-miR-466p-5p
- mmu-miR-494-3p
- mmu-miR-3473d
- mmu-miR-362-5p
- mmu-miR-466l-5p
- mmu-miR-466k
- mmu-miR-544-3p
- mmu-miR-883a-5p
- mmu-miR-466a-3p
- mmu-miR-743b-5p
- mmu-miR-3059-5p
- mmu-miR-1195
- mmu-miR-15a-5p
- mmu-miR-136-5p
- mmu-miR-17-5p
- mmu-miR-182-5p
- mmu-miR-324-3p
- mmu-miR-148b-3p
- mmu-miR-181a-5p
- mmu-miR-3089-5p
- mmu-miR-185-5p
- mmu-miR-466n-5p
- mmu-miR-34b-3p
- mmu-miR-466p-3p
- mmu-miR-30e-5p
- mmu-miR-5125
- mmu-miR-667-3p
- mmu-miR-5101
- mmu-miR-148a-3p
- mmu-miR-329-3p
- mmu-miR-669m-3p
- mmu-miR-466m-3p
- mmu-miR-26a-5p
- mmu-miR-3473a
- mmu-miR-466o-3p
- mmu-miR-466b-3p
- mmu-miR-184-3p
- mmu-miR-205-5p
- mmu-miR-876-5p
- mmu-miR-466f-3p
- mmu-miR-152-3p
- mmu-miR-1187
- mmu-miR-466e-5p
- mmu-miR-3082-5p
- mmu-miR-677-5p
- mmu-miR-340-5p
- mmu-miR-146b-5p
- mmu-miR-7a-1-3p
- mmu-miR-467g
- mmu-miR-361-5p
- mmu-miR-3069-5p
- mmu-miR-7b-5p
- mmu-miR-669f-3p
- mmu-miR-143-3p
- mmu-miR-466d-5p
- mmu-let-7b-5p
- mmu-miR-362-3p
- mmu-miR-1969
- mmu-miR-3098-3p
- mmu-miR-881-3p
- mmu-miR-129-5p
- mmu-miR-1943-5p
- mmu-miR-363-5p
- mmu-miR-344f-5p
- mmu-miR-712-5p
- mmu-miR-223-3p
- mmu-miR-297a-5p
- mmu-miR-541-5p
- mmu-miR-882
- mmu-miR-466h-3p
- mmu-miR-297b-3p
- mmu-miR-466e-3p
- mmu-miR-665-3p
- mmu-miR-466d-3p
- mmu-miR-203-3p
- mmu-miR-344e-3p
- mmu-miR-9-5p
- mmu-miR-1904
- mmu-miR-344d-3p
- mmu-miR-425-5p
- mmu-miR-466c-3p
- mmu-miR-139-5p
- mmu-miR-466n-3p
- mmu-miR-1264-3p
- mmu-miR-146a-5p
